# AT5G58900 binding targets (part 1 of 2)

Organism: Arabidopsis thaliana
Source: Plant Cistrome DAP-seq (O'Malley et al. 2016)
Assay: DAP-seq on PCR-amplified, unmethylated leaf genomic DNA
Peaks: 18957
Target rule: peak summit from 1,000 bp upstream to 200 bp downstream of the gene start

Genes with a peak near their start (5484):
3BETAHSD/D1, 3xHMG-box2, A/N-InvF, AAC2, AACT1, AAE14, AAE17, AAE2, AAE5, AAP8, AAPT1, AAT1, AATP1, ABA4, ABAP1, ABCA3, ABCB18, ABCB7, ABCC1, ABCC14, ABCE3, ABCF1, ABCG30, ABCG33, ABCG41,
ABCG42, ABCG43, ABCG9, ABCI17, ABF4, ABP1, ABS2, ACA1, ACA3, ACA5, ACA7, ACA8, ACD11, ACD6, ACHT1, ACHT4, ACHT5, ACO1, ACO3, ACS4, ACS7, ACT12, ACT4, ACT9, ACX1,
ACX2, ACX3, ACX4, ACX5, ADA2B, ADF2, ADF5, ADG1, ADNT1, ADS1, ADT5, ADT6, AFB2, AFB3, AFB4, AFB5, AFR, AGD11, AGD5, AGD9, AGG2, AGL104, AGL20, AGL23, AGL38,
AGL41, AGL44, AGL82, AGL85, AGL95, AGO1, AGP1, AGP16, AGP21, AGP24, AGP30, AGP7, AGP9, AHL1, AHL19, AHP2, AIB, AIG1, AIL6, AIL7, AIR9, AIRP1, AIRP2, AK-HSDH II, AKINBETA1,
AKR2, AL4, ALA1, ALAAT2, ALB1, ALB3, ALDH11A3, ALDH12A1, ALDH2B7, ALDH6B2, ALF5, ALG12, ALN, ALY3, AN, ANAC026, ANK, ANK6, ANN5, ANNAT4, AO1, AOC2, AOP1, AOR, APA1,
APC11, APC6, APC8, APE2, APG10, APG12B, APG2, APG7, APK4, APL4, APO1, APRR2, APRR4, APS1, APS2, APT1, APT3, ARA1, ARA7, ARAD1, ARC5, ARF17, ARF22, ARF6, ARFA1B,
ARFB1C, ARI1, ARI10, ARI16, ARI8, ARL, ARL2, ARLA1B, ARO1, ARO2, ARP1, ARP2, ARP5, ARP9, ARR11, ARR3, ARR9, ASAT1, ASD1, ASE3, ASG2, ASG3, ASG5, ASN1, ASP3,
AT-HSFA5, AT-HSFB2B, AT1G01170, AT1G01180, AT1G01250, AT1G01390, AT1G01400, AT1G01910, AT1G02080, AT1G02290, AT1G02300, AT1G02305, AT1G02380, AT1G02540, AT1G02550, AT1G02575, AT1G02590, AT1G02740, AT1G02760, AT1G02770, AT1G02952, AT1G02965, AT1G03100, AT1G03103, AT1G03150,
AT1G03220, AT1G03320, AT1G03510, AT1G03570, AT1G03620, AT1G03640, AT1G03687, AT1G03710, AT1G03720, AT1G04140, AT1G04350, AT1G04360, AT1G04390, AT1G04420, AT1G04470, AT1G04480, AT1G04555, AT1G04625, AT1G04660, AT1G04684, AT1G04778, AT1G04830, AT1G05060, AT1G05085, AT1G05170,
AT1G05270, AT1G05291, AT1G05310, AT1G05450, AT1G05577, AT1G05730, AT1G05770, AT1G05780, AT1G05805, AT1G05894, AT1G06050, AT1G06148, AT1G06360, AT1G06380, AT1G06440, AT1G06450, AT1G06510, AT1G06580, AT1G06645, AT1G06700, AT1G06790, AT1G06890, AT1G07040, AT1G07100, AT1G07135,
AT1G07210, AT1G07220, AT1G07310, AT1G07400, AT1G07440, AT1G07470, AT1G07480, AT1G07485, AT1G07590, AT1G07615, AT1G07690, AT1G07700, AT1G07750, AT1G07760, AT1G07795, AT1G07860, AT1G07985, AT1G08350, AT1G08590, AT1G08670, AT1G08985, AT1G09130, AT1G09460, AT1G09620, AT1G09750,
AT1G09890, AT1G09900, AT1G10000, AT1G10150, AT1G10380, AT1G10490, AT1G10586, AT1G10717, AT1G10740, AT1G10747, AT1G10770, AT1G10800, AT1G10810, AT1G10820, AT1G10980, AT1G11070, AT1G11100, AT1G11110, AT1G11175, AT1G11230, AT1G11572, AT1G11630, AT1G11640, AT1G11765, AT1G11915,
AT1G11920, AT1G11925, AT1G12030, AT1G12080, AT1G12150, AT1G12160, AT1G12190, AT1G12300, AT1G12310, AT1G12320, AT1G12423, AT1G12440, AT1G12470, AT1G12570, AT1G12620, AT1G12800, AT1G12805, AT1G12870, AT1G12960, AT1G13230, AT1G13340, AT1G13448, AT1G13460, AT1G13520, AT1G13530,
AT1G13605, AT1G13607, AT1G13609, AT1G13650, AT1G13670, AT1G13720, AT1G13810, AT1G13880, AT1G14130, AT1G14185, AT1G14210, AT1G14225, AT1G14230, AT1G14270, AT1G14315, AT1G14518, AT1G14650, AT1G14686, AT1G14710, AT1G14755, AT1G14780, AT1G14930, AT1G14940, AT1G15002, AT1G15010,
AT1G15015, AT1G15045, AT1G15060, AT1G15120, AT1G15290, AT1G15330, AT1G15590, AT1G15610, AT1G15620, AT1G15640, AT1G15650, AT1G15800, AT1G15810, AT1G15890, AT1G15940, AT1G16290, AT1G16450, AT1G16770, AT1G16790, AT1G16840, AT1G17030, AT1G17147, AT1G17255, AT1G17285, AT1G17300,
AT1G17345, AT1G17410, AT1G17450, AT1G17490, AT1G17540, AT1G17545, AT1G17620, AT1G17670, AT1G17744, AT1G17790, AT1G17850, AT1G17860, AT1G18090, AT1G18265, AT1G18485, AT1G18700, AT1G18780, AT1G18820, AT1G18990, AT1G19000, AT1G19060, AT1G19070, AT1G19160, AT1G19170, AT1G19200,
AT1G19397, AT1G19400, AT1G19530, AT1G19600, AT1G19690, AT1G19720, AT1G19835, AT1G19860, AT1G20030, AT1G20070, AT1G20100, AT1G20110, AT1G20132, AT1G20135, AT1G20220, AT1G20240, AT1G20250, AT1G20300, AT1G20430, AT1G20490, AT1G20600, AT1G20691, AT1G20735, AT1G20800, AT1G20810,
AT1G20880, AT1G20910, AT1G20967, AT1G20970, AT1G21010, AT1G21327, AT1G21340, AT1G21380, AT1G21500, AT1G21550, AT1G21560, AT1G21580, AT1G21610, AT1G21630, AT1G21695, AT1G21738, AT1G21780, AT1G21830, AT1G21835, AT1G21990, AT1G22067, AT1G22100, AT1G22110, AT1G22120, AT1G22630,
AT1G22651, AT1G22700, AT1G23050, AT1G23149, AT1G23150, AT1G23160, AT1G23170, AT1G23230, AT1G23350, AT1G23390, AT1G23440, AT1G23600, AT1G23640, AT1G23670, AT1G23980, AT1G24080, AT1G24148, AT1G24200, AT1G24250, AT1G24256, AT1G24300, AT1G24420, AT1G24440, AT1G24480, AT1G24485,
AT1G25230, AT1G25300, AT1G25472, AT1G25480, AT1G26208, AT1G26515, AT1G26520, AT1G26580, AT1G26610, AT1G26620, AT1G26762, AT1G26771, AT1G26773, AT1G26790, AT1G26795, AT1G26800, AT1G26815, AT1G26916, AT1G26930, AT1G27008, AT1G27020, AT1G27050, AT1G27100, AT1G27110, AT1G27260,
AT1G27270, AT1G27290, AT1G27530, AT1G27930, AT1G28020, AT1G28030, AT1G28090, AT1G28100, AT1G28120, AT1G28180, AT1G28190, AT1G28240, AT1G28250, AT1G28260, AT1G28306, AT1G28307, AT1G28327, AT1G28400, AT1G28530, AT1G28630, AT1G28770, AT1G28780, AT1G28800, AT1G28810, AT1G28815,
AT1G28850, AT1G28860, AT1G29070, AT1G29100, AT1G29220, AT1G29250, AT1G29357, AT1G29418, AT1G29480, AT1G29640, AT1G29730, AT1G29785, AT1G29790, AT1G29810, AT1G29820, AT1G29965, AT1G30130, AT1G30280, AT1G30282, AT1G30515, AT1G30640, AT1G30670, AT1G30710, AT1G30720, AT1G30730,
AT1G30740, AT1G30845, AT1G30925, AT1G31040, AT1G31050, AT1G31240, AT1G31380, AT1G31430, AT1G31660, AT1G31760, AT1G31835, AT1G31870, AT1G31950, AT1G31990, AT1G32030, AT1G32090, AT1G32160, AT1G32172, AT1G32280, AT1G32630, AT1G32670, AT1G32970, AT1G32975, AT1G33050, AT1G33080,
AT1G33100, AT1G33170, AT1G33260, AT1G33475, AT1G33490, AT1G33500, AT1G33600, AT1G33700, AT1G33780, AT1G33810, AT1G34010, AT1G34030, AT1G34047, AT1G34150, AT1G34200, AT1G34220, AT1G34315, AT1G34380, AT1G34500, AT1G34580, AT1G34770, AT1G35150, AT1G35190, AT1G35340, AT1G35430,
AT1G35510, AT1G35614, AT1G35880, AT1G36675, AT1G36950, AT1G36992, AT1G37020, AT1G41920, AT1G42960, AT1G43171, AT1G43330, AT1G43665, AT1G43770, AT1G44094, AT1G44130, AT1G44160, AT1G44180, AT1G44760, AT1G44810, AT1G44830, AT1G45234, AT1G45238, AT1G45240, AT1G45545, AT1G47280,
AT1G47317, AT1G47350, AT1G47380, AT1G47495, AT1G47610, AT1G47670, AT1G47680, AT1G47730, AT1G47740, AT1G47810, AT1G48170, AT1G48220, AT1G48325, AT1G48330, AT1G48390, AT1G48490, AT1G48598, AT1G48780, AT1G48830, AT1G48840, AT1G48990, AT1G49010, AT1G49250, AT1G49260, AT1G49280,
AT1G49290, AT1G49405, AT1G49450, AT1G49460, AT1G49650, AT1G49870, AT1G49920, AT1G49930, AT1G49952, AT1G49990, AT1G50040, AT1G50050, AT1G50060, AT1G50220, AT1G50380, AT1G50410, AT1G50470, AT1G50570, AT1G50590, AT1G50620, AT1G50659, AT1G50660, AT1G50680, AT1G50690, AT1G50732,
AT1G50740, AT1G50790, AT1G50930, AT1G50980, AT1G51090, AT1G51120, AT1G51130, AT1G51230, AT1G51250, AT1G51370, AT1G51400, AT1G51480, AT1G51540, AT1G51560, AT1G51610, AT1G51650, AT1G51900, AT1G51910, AT1G52050, AT1G52070, AT1G52140, AT1G52155, AT1G52190, AT1G52220, AT1G52270,
AT1G52325, AT1G52330, AT1G52342, AT1G52680, AT1G52710, AT1G52720, AT1G52780, AT1G52810, AT1G52820, AT1G52857, AT1G52860, AT1G52870, AT1G52930, AT1G53025, AT1G53163, AT1G53200, AT1G53210, AT1G53282, AT1G53285, AT1G53290, AT1G53400, AT1G53410, AT1G53420, AT1G53450, AT1G53460,
AT1G53541, AT1G53550, AT1G53560, AT1G53610, AT1G53790, AT1G53950, AT1G53980, AT1G54220, AT1G54230, AT1G54260, AT1G54380, AT1G54410, AT1G54420, AT1G54440, AT1G54590, AT1G54700, AT1G55152, AT1G55170, AT1G55200, AT1G55220, AT1G55230, AT1G55260, AT1G55340, AT1G55360, AT1G55475,
AT1G55590, AT1G55650, AT1G55680, AT1G55805, AT1G55980, AT1G56040, AT1G56050, AT1G56210, AT1G56220, AT1G56230, AT1G56418, AT1G57600, AT1G57777, AT1G57780, AT1G58170, AT1G58245, AT1G58310, AT1G59535, AT1G59570, AT1G59690, AT1G59800, AT1G59880, AT1G59920, AT1G60000, AT1G60060,
AT1G60070, AT1G60240, AT1G60320, AT1G60340, AT1G60750, AT1G60913, AT1G61000, AT1G61060, AT1G61065, AT1G61165, AT1G61260, AT1G61460, AT1G61590, AT1G61660, AT1G61667, AT1G61690, AT1G61750, AT1G61760, AT1G61780, AT1G61850, AT1G61860, AT1G61930, AT1G61990, AT1G62010, AT1G62030,
AT1G62210, AT1G62310, AT1G62320, AT1G62421, AT1G62510, AT1G62770, AT1G62780, AT1G62970, AT1G62981, AT1G63105, AT1G63210, AT1G63295, AT1G63340, AT1G63410, AT1G63560, AT1G63570, AT1G63590, AT1G63600, AT1G63640, AT1G63660, AT1G63790, AT1G63850, AT1G63980, AT1G64100, AT1G64260,
AT1G64290, AT1G64295, AT1G64340, AT1G64355, AT1G64490, AT1G64580, AT1G64610, AT1G64710, AT1G64870, AT1G65000, AT1G65050, AT1G65200, AT1G65230, AT1G65240, AT1G65250, AT1G65270, AT1G65510, AT1G65541, AT1G65820, AT1G65900, AT1G65990, AT1G66000, AT1G66235, AT1G66300, AT1G66310,
AT1G66320, AT1G66450, AT1G66460, AT1G66490, AT1G66500, AT1G66510, AT1G66720, AT1G66790, AT1G66800, AT1G66920, AT1G67325, AT1G67328, AT1G67330, AT1G67360, AT1G67410, AT1G67420, AT1G67430, AT1G67450, AT1G67455, AT1G67470, AT1G67480, AT1G67510, AT1G67590, AT1G67640, AT1G67680,
AT1G67690, AT1G67790, AT1G67850, AT1G67855, AT1G67865, AT1G67900, AT1G67930, AT1G68140, AT1G68220, AT1G68230, AT1G68250, AT1G68552, AT1G68568, AT1G68580, AT1G68700, AT1G68810, AT1G68845, AT1G68940, AT1G68945, AT1G69020, AT1G69090, AT1G69100, AT1G69130, AT1G69150, AT1G69252,
AT1G69485, AT1G69510, AT1G69526, AT1G69572, AT1G69610, AT1G69630, AT1G69680, AT1G69790, AT1G70040, AT1G70190, AT1G70500, AT1G70505, AT1G70640, AT1G70680, AT1G70770, AT1G70780, AT1G70782, AT1G70860, AT1G70944, AT1G70950, AT1G71000, AT1G71235, AT1G71865, AT1G71970, AT1G72060,
AT1G72070, AT1G72200, AT1G72430, AT1G72570, AT1G72580, AT1G72590, AT1G72640, AT1G72645, AT1G72760, AT1G72820, AT1G73200, AT1G73480, AT1G73610, AT1G73660, AT1G73920, AT1G73940, AT1G74070, AT1G74205, AT1G74300, AT1G74458, AT1G74470, AT1G74490, AT1G74830, AT1G74929, AT1G75090,
AT1G75180, AT1G75190, AT1G75260, AT1G75360, AT1G75460, AT1G75510, AT1G75530, AT1G75590, AT1G75600, AT1G75620, AT1G75870, AT1G75960, AT1G76110, AT1G76140, AT1G76170, AT1G76185, AT1G76210, AT1G76290, AT1G76360, AT1G76380, AT1G76600, AT1G76700, AT1G76720, AT1G76728, AT1G76740,
AT1G77020, AT1G77100, AT1G77145, AT1G77220, AT1G77250, AT1G77370, AT1G77525, AT1G77530, AT1G77600, AT1G77650, AT1G77655, AT1G77700, AT1G77770, AT1G77855, AT1G77890, AT1G77932, AT1G77940, AT1G77992, AT1G78010, AT1G78030, AT1G78060, AT1G78170, AT1G78450, AT1G78470, AT1G78530,
AT1G78750, AT1G78760, AT1G78820, AT1G78830, AT1G78850, AT1G78880, AT1G78882, AT1G78890, AT1G78895, AT1G79060, AT1G79190, AT1G79300, AT1G79630, AT1G79640, AT1G79950, AT1G80000, AT1G80130, AT1G80140, AT1G80200, AT1G80280, AT1G80290, AT1G80440, AT1G80780, AT1G80831, AT1G80870,
AT1G80950, AT1G80960, AT1G80970, AT2G01023, AT2G01060, AT2G01090, AT2G01240, AT2G01300, AT2G01310, AT2G01330, AT2G01560, AT2G01720, AT2G01810, AT2G02103, AT2G02148, AT2G02490, AT2G02590, AT2G02750, AT2G02840, AT2G02960, AT2G02970, AT2G03110, AT2G03280, AT2G03290, AT2G03310,
AT2G03330, AT2G03550, AT2G03630, AT2G03750, AT2G03933, AT2G04034, AT2G04190, AT2G04220, AT2G04280, AT2G04360, AT2G04480, AT2G04570, AT2G04700, AT2G04790, AT2G04850, AT2G04865, AT2G04900, AT2G04910, AT2G05270, AT2G05320, AT2G05330, AT2G05420, AT2G05510, AT2G05642, AT2G05645,
AT2G06090, AT2G07140, AT2G07200, AT2G07215, AT2G07290, AT2G09838, AT2G09970, AT2G09990, AT2G10921, AT2G10975, AT2G11200, AT2G11778, AT2G11851, AT2G11891, AT2G12405, AT2G12557, AT2G13290, AT2G13547, AT2G13623, AT2G14045, AT2G14247, AT2G14460, AT2G14700, AT2G14760, AT2G14830,
AT2G14880, AT2G15029, AT2G15340, AT2G15360, AT2G15440, AT2G15610, AT2G15640, AT2G15730, AT2G15740, AT2G15770, AT2G15880, AT2G15900, AT2G15960, AT2G16016, AT2G16019, AT2G16020, AT2G16050, AT2G16225, AT2G16380, AT2G16530, AT2G16535, AT2G16594, AT2G16595, AT2G16620, AT2G16630,
AT2G16668, AT2G16750, AT2G16900, AT2G16955, AT2G16960, AT2G17033, AT2G17055, AT2G17160, AT2G17170, AT2G17410, AT2G17525, AT2G17630, AT2G17830, AT2G17880, AT2G18100, AT2G18180, AT2G18190, AT2G18490, AT2G18560, AT2G18670, AT2G18840, AT2G18876, AT2G18980, AT2G19050, AT2G19340,
AT2G19350, AT2G19582, AT2G19630, AT2G19780, AT2G19790, AT2G19890, AT2G19980, AT2G20170, AT2G20250, AT2G20350, AT2G20500, AT2G20515, AT2G20625, AT2G20760, AT2G20780, AT2G21010, AT2G21110, AT2G21200, AT2G21210, AT2G21250, AT2G21260, AT2G21440, AT2G21530, AT2G21580, AT2G21690,
AT2G22030, AT2G22088, AT2G22145, AT2G22200, AT2G22220, AT2G22426, AT2G22482, AT2G22580, AT2G22650, AT2G22760, AT2G22790, AT2G22795, AT2G22802, AT2G22807, AT2G22821, AT2G22880, AT2G22890, AT2G22905, AT2G22942, AT2G22955, AT2G23020, AT2G23067, AT2G23093, AT2G23118, AT2G23160,
AT2G23790, AT2G23900, AT2G23910, AT2G23970, AT2G24040, AT2G24130, AT2G24240, AT2G24530, AT2G24550, AT2G24600, AT2G24615, AT2G24696, AT2G24735, AT2G24755, AT2G24830, AT2G24834, AT2G24860, AT2G24870, AT2G24880, AT2G25280, AT2G25305, AT2G25312, AT2G25330, AT2G25355, AT2G25565,
AT2G25590, AT2G25605, AT2G25640, AT2G25670, AT2G25697, AT2G25780, AT2G25830, AT2G25890, AT2G25950, AT2G26030, AT2G26200, AT2G26470, AT2G26500, AT2G26690, AT2G26970, AT2G27090, AT2G27140, AT2G27160, AT2G27180, AT2G27200, AT2G27229, AT2G27285, AT2G27310, AT2G27330, AT2G27535,
AT2G27650, AT2G27770, AT2G27780, AT2G27930, AT2G27950, AT2G28040, AT2G28120, AT2G28220, AT2G28426, AT2G28450, AT2G28460, AT2G28590, AT2G28600, AT2G28680, AT2G28710, AT2G28720, AT2G29220, AT2G29310, AT2G29340, AT2G29605, AT2G29810, AT2G29830, AT2G29995, AT2G30120, AT2G30180,
AT2G30300, AT2G30460, AT2G30530, AT2G30600, AT2G30620, AT2G30660, AT2G30700, AT2G30720, AT2G30985, AT2G30990, AT2G31005, AT2G31018, AT2G31220, AT2G31370, AT2G31540, AT2G31820, AT2G31902, AT2G31920, AT2G31930, AT2G31940, AT2G31945, AT2G32020, AT2G32280, AT2G32320, AT2G32430,
AT2G32470, AT2G32500, AT2G32520, AT2G32600, AT2G32650, AT2G32730, AT2G32788, AT2G32820, AT2G32840, AT2G33000, AT2G33051, AT2G33160, AT2G33190, AT2G33200, AT2G33255, AT2G33390, AT2G33430, AT2G33435, AT2G33490, AT2G33550, AT2G33640, AT2G33793, AT2G33900, AT2G33930, AT2G33940,
AT2G34030, AT2G34185, AT2G34315, AT2G34340, AT2G34580, AT2G34620, AT2G34810, AT2G34840, AT2G34890, AT2G35070, AT2G35080, AT2G35090, AT2G35120, AT2G35140, AT2G35170, AT2G35250, AT2G35260, AT2G35330, AT2G35612, AT2G35637, AT2G35680, AT2G35850, AT2G35900, AT2G36320, AT2G36370,
AT2G36410, AT2G36470, AT2G36500, AT2G36550, AT2G36560, AT2G36695, AT2G36724, AT2G36770, AT2G36780, AT2G36810, AT2G36815, AT2G36895, AT2G36916, AT2G36920, AT2G36970, AT2G37035, AT2G37050, AT2G37230, AT2G37362, AT2G37370, AT2G37470, AT2G37520, AT2G37530, AT2G37580, AT2G37670,
AT2G37750, AT2G37820, AT2G37840, AT2G37900, AT2G37910, AT2G37960, AT2G37990, AT2G38100, AT2G38180, AT2G38250, AT2G38365, AT2G38380, AT2G38410, AT2G38420, AT2G38480, AT2G38510, AT2G38570, AT2G38600, AT2G38690, AT2G38870, AT2G38905, AT2G38950, AT2G39000, AT2G39170, AT2G39210,
AT2G39360, AT2G39750, AT2G39795, AT2G39850, AT2G39920, AT2G40110, AT2G40130, AT2G40200, AT2G40240, AT2G40260, AT2G40390, AT2G40570, AT2G40815, AT2G40910, AT2G40935, AT2G40995, AT2G41120, AT2G41130, AT2G41178, AT2G41250, AT2G41600, AT2G41610, AT2G41640, AT2G41730, AT2G41790,
AT2G41810, AT2G41840, AT2G41930, AT2G41970, AT2G41980, AT2G41990, AT2G42080, AT2G42100, AT2G42150, AT2G42170, AT2G42180, AT2G42190, AT2G42220, AT2G42240, AT2G42247, AT2G42470, AT2G42640, AT2G42670, AT2G42710, AT2G42720, AT2G42730, AT2G42900, AT2G42940, AT2G42955, AT2G43030,
AT2G43261, AT2G43270, AT2G43320, AT2G43440, AT2G43445, AT2G43500, AT2G43535, AT2G43540, AT2G43550, AT2G43600, AT2G43660, AT2G43670, AT2G43850, AT2G43860, AT2G43880, AT2G44020, AT2G44030, AT2G44120, AT2G44130, AT2G44200, AT2G44430, AT2G44525, AT2G44660, AT2G44730, AT2G44735,
AT2G44820, AT2G44930, AT2G45020, AT2G45135, AT2G45610, AT2G45695, AT2G45710, AT2G45720, AT2G45750, AT2G45840, AT2G46060, AT2G46192, AT2G46220, AT2G46550, AT2G46670, AT2G46910, AT2G46995, AT2G47050, AT2G47120, AT2G47330, AT2G47340, AT2G47390, AT2G47540, AT2G47550, AT2G47560,
AT2G47680, AT2G47830, AT2G48000, AT3G01160, AT3G01190, AT3G01202, AT3G01230, AT3G01260, AT3G01300, AT3G01311, AT3G01313, AT3G01316, AT3G01322, AT3G01326, AT3G01410, AT3G01430, AT3G01570, AT3G01572, AT3G01630, AT3G01690, AT3G01720, AT3G01730, AT3G01740, AT3G01750, AT3G01800,
AT3G01960, AT3G02100, AT3G02120, AT3G02420, AT3G02430, AT3G02490, AT3G02555, AT3G02560, AT3G02640, AT3G02750, AT3G03000, AT3G03030, AT3G03040, AT3G03150, AT3G03240, AT3G03550, AT3G03670, AT3G03700, AT3G03776, AT3G03847, AT3G03852, AT3G04000, AT3G04160, AT3G04184, AT3G04480,
AT3G04485, AT3G04560, AT3G04600, AT3G04721, AT3G04750, AT3G04854, AT3G04855, AT3G05100, AT3G05130, AT3G05150, AT3G05327, AT3G05425, AT3G05430, AT3G05440, AT3G05460, AT3G05500, AT3G05525, AT3G05620, AT3G05625, AT3G05725, AT3G05727, AT3G05730, AT3G05741, AT3G05746, AT3G05755,
AT3G05760, AT3G05835, AT3G05860, AT3G05900, AT3G05910, AT3G05940, AT3G05990, AT3G06000, AT3G06150, AT3G06210, AT3G06240, AT3G06320, AT3G06390, AT3G06470, AT3G06480, AT3G06520, AT3G06690, AT3G06710, AT3G06750, AT3G06760, AT3G06840, AT3G06868, AT3G06870, AT3G06880, AT3G06920,
AT3G07030, AT3G07070, AT3G07260, AT3G07270, AT3G07290, AT3G07310, AT3G07380, AT3G07400, AT3G07550, AT3G07565, AT3G07660, AT3G07670, AT3G07730, AT3G07920, AT3G07930, AT3G08000, AT3G08610, AT3G08620, AT3G08740, AT3G08762, AT3G08810, AT3G08990, AT3G09020, AT3G09032, AT3G09035,
AT3G09160, AT3G09470, AT3G09480, AT3G09490, AT3G09670, AT3G09850, AT3G09860, AT3G09863, AT3G09990, AT3G10020, AT3G10116, AT3G10310, AT3G10460, AT3G10510, AT3G10680, AT3G10770, AT3G10780, AT3G10860, AT3G10986, AT3G11100, AT3G11385, AT3G11395, AT3G11415, AT3G11460, AT3G11500,
AT3G11505, AT3G11580, AT3G11680, AT3G11690, AT3G11770, AT3G11773, AT3G11780, AT3G11800, AT3G12040, AT3G12210, AT3G12290, AT3G12340, AT3G12345, AT3G12350, AT3G12410, AT3G12460, AT3G12510, AT3G12775, AT3G12830, AT3G12910, AT3G12930, AT3G13040, AT3G13061, AT3G13062, AT3G13140,
AT3G13160, AT3G13229, AT3G13340, AT3G13350, AT3G13433, AT3G13435, AT3G13437, AT3G13480, AT3G13590, AT3G13660, AT3G13662, AT3G13672, AT3G13677, AT3G13700, AT3G13800, AT3G13840, AT3G13950, AT3G14075, AT3G14140, AT3G14185, AT3G14190, AT3G14240, AT3G14320, AT3G14360, AT3G14395,
AT3G14410, AT3G14430, AT3G14560, AT3G14595, AT3G14600, AT3G14710, AT3G14910, AT3G14920, AT3G15070, AT3G15080, AT3G15115, AT3G15130, AT3G15250, AT3G15260, AT3G15300, AT3G15420, AT3G15440, AT3G15450, AT3G15530, AT3G15570, AT3G15585, AT3G15630, AT3G15930, AT3G16120, AT3G16220,
AT3G16310, AT3G16350, AT3G16432, AT3G16530, AT3G16560, AT3G16710, AT3G16712, AT3G16780, AT3G16850, AT3G16990, AT3G17155, AT3G17270, AT3G17370, AT3G17380, AT3G17480, AT3G17490, AT3G17550, AT3G17560, AT3G17570, AT3G17712, AT3G17830, AT3G17940, AT3G17950, AT3G18120, AT3G18170,
AT3G18250, AT3G18282, AT3G18350, AT3G18360, AT3G18420, AT3G18430, AT3G18450, AT3G18535, AT3G18700, AT3G18760, AT3G18900, AT3G19070, AT3G19080, AT3G19100, AT3G19360, AT3G19400, AT3G19480, AT3G19500, AT3G19515, AT3G19520, AT3G19540, AT3G19610, AT3G19660, AT3G19663, AT3G19895,
AT3G19910, AT3G19920, AT3G20160, AT3G20220, AT3G20230, AT3G20240, AT3G20280, AT3G20340, AT3G20362, AT3G20365, AT3G20370, AT3G20380, AT3G20555, AT3G20557, AT3G20820, AT3G21330, AT3G21360, AT3G21380, AT3G21390, AT3G21460, AT3G21465, AT3G21650, AT3G21710, AT3G21950, AT3G21960,
AT3G22022, AT3G22030, AT3G22057, AT3G22121, AT3G22150, AT3G22183, AT3G22210, AT3G22220, AT3G22240, AT3G22350, AT3G22421, AT3G22430, AT3G22490, AT3G22510, AT3G22550, AT3G22570, AT3G22730, AT3G22920, AT3G23040, AT3G23080, AT3G23170, AT3G23171, AT3G23270, AT3G23360, AT3G23370,
AT3G23480, AT3G23840, AT3G23880, AT3G23910, AT3G23950, AT3G23955, AT3G23970, AT3G24065, AT3G24068, AT3G24070, AT3G24130, AT3G24180, AT3G24230, AT3G24250, AT3G24255, AT3G24450, AT3G24516, AT3G24610, AT3G24612, AT3G24614, AT3G24615, AT3G24790, AT3G24850, AT3G25080, AT3G25120,
AT3G25130, AT3G25290, AT3G25597, AT3G25640, AT3G25750, AT3G25855, AT3G25910, AT3G25990, AT3G26100, AT3G26480, AT3G26490, AT3G26510, AT3G26511, AT3G26560, AT3G26561, AT3G26720, AT3G26850, AT3G26855, AT3G26860, AT3G26920, AT3G26960, AT3G27140, AT3G27200, AT3G27210, AT3G27240,
AT3G27325, AT3G27410, AT3G27510, AT3G27540, AT3G27550, AT3G27555, AT3G27680, AT3G27835, AT3G27870, AT3G28040, AT3G28216, AT3G28220, AT3G28230, AT3G28260, AT3G28270, AT3G28440, AT3G28480, AT3G28550, AT3G28600, AT3G28650, AT3G28715, AT3G28810, AT3G28850, AT3G28870, AT3G28880,
AT3G28956, AT3G28958, AT3G28960, AT3G28990, AT3G29010, AT3G29034, AT3G29040, AT3G29070, AT3G29152, AT3G29240, AT3G29270, AT3G29410, AT3G29431, AT3G29800, AT3G30390, AT3G30768, AT3G30769, AT3G30770, AT3G30840, AT3G30845, AT3G31068, AT3G31430, AT3G32904, AT3G33528, AT3G33530,
AT3G41761, AT3G42380, AT3G42780, AT3G42800, AT3G42850, AT3G42970, AT3G43110, AT3G43180, AT3G43240, AT3G43420, AT3G43550, AT3G43610, AT3G43630, AT3G43660, AT3G43710, AT3G43750, AT3G43850, AT3G43980, AT3G44080, AT3G44160, AT3G44235, AT3G44261, AT3G44280, AT3G44330, AT3G44400,
AT3G44700, AT3G44713, AT3G44850, AT3G44980, AT3G45200, AT3G45220, AT3G45242, AT3G45248, AT3G45252, AT3G45410, AT3G45430, AT3G45480, AT3G45530, AT3G45560, AT3G45580, AT3G45638, AT3G45730, AT3G45740, AT3G45760, AT3G45850, AT3G45940, AT3G45990, AT3G46080, AT3G46270, AT3G46310,
AT3G46370, AT3G46666, AT3G46901, AT3G46920, AT3G46930, AT3G46960, AT3G47030, AT3G47080, AT3G47160, AT3G47190, AT3G47210, AT3G47341, AT3G47510, AT3G47800, AT3G47840, AT3G47890, AT3G47940, AT3G48120, AT3G48140, AT3G48185, AT3G48200, AT3G48640, AT3G48660, AT3G48710, AT3G48800,
AT3G48830, AT3G49070, AT3G49140, AT3G49150, AT3G49300, AT3G49307, AT3G49320, AT3G49330, AT3G49420, AT3G49440, AT3G49450, AT3G49610, AT3G49630, AT3G49640, AT3G49650, AT3G49725, AT3G49790, AT3G49820, AT3G49930, AT3G49950, AT3G50020, AT3G50120, AT3G50123, AT3G50150, AT3G50160,
AT3G50300, AT3G50337, AT3G50340, AT3G50505, AT3G50540, AT3G50674, AT3G50685, AT3G50720, AT3G50730, AT3G51000, AT3G51057, AT3G51171, AT3G51230, AT3G51250, AT3G51320, AT3G51325, AT3G51400, AT3G51450, AT3G51660, AT3G51930, AT3G52060, AT3G52070, AT3G52105, AT3G52110, AT3G52302,
AT3G52350, AT3G52610, AT3G52680, AT3G52710, AT3G52742, AT3G52760, AT3G52790, AT3G52800, AT3G52955, AT3G53040, AT3G53100, AT3G53190, AT3G53250, AT3G53320, AT3G53330, AT3G53365, AT3G53370, AT3G53470, AT3G53550, AT3G53560, AT3G53580, AT3G53590, AT3G53650, AT3G53668, AT3G53670,
AT3G53770, AT3G53810, AT3G53850, AT3G54060, AT3G54120, AT3G54150, AT3G54160, AT3G54210, AT3G54310, AT3G54500, AT3G54520, AT3G55020, AT3G55060, AT3G55070, AT3G55240, AT3G55430, AT3G55485, AT3G55540, AT3G55550, AT3G55573, AT3G55580, AT3G55640, AT3G55840, AT3G56030, AT3G56060,
AT3G56230, AT3G56310, AT3G56320, AT3G56330, AT3G56350, AT3G56360, AT3G56408, AT3G56430, AT3G56460, AT3G56480, AT3G56510, AT3G56610, AT3G56870, AT3G56880, AT3G56890, AT3G56920, AT3G57062, AT3G57160, AT3G57360, AT3G57450, AT3G57470, AT3G57760, AT3G57770, AT3G57880, AT3G57950,
AT3G58035, AT3G58060, AT3G58110, AT3G58140, AT3G58180, AT3G58193, AT3G58196, AT3G58200, AT3G58240, AT3G58260, AT3G58270, AT3G58280, AT3G58320, AT3G58390, AT3G58400, AT3G58700, AT3G58770, AT3G58795, AT3G58880, AT3G58890, AT3G58920, AT3G59070, AT3G59110, AT3G59230, AT3G59270,
AT3G59350, AT3G59470, AT3G59480, AT3G59490, AT3G59500, AT3G59590, AT3G59620, AT3G59630, AT3G59640, AT3G59660, AT3G59670, AT3G59730, AT3G59750, AT3G59780, AT3G59926, AT3G59940, AT3G59980, AT3G60050, AT3G60060, AT3G60070, AT3G60080, AT3G60200, AT3G60328, AT3G60560, AT3G60647,
AT3G60650, AT3G60710, AT3G60790, AT3G60897, AT3G60910, AT3G61260, AT3G61340, AT3G61360, AT3G61370, AT3G61389, AT3G61390, AT3G61500, AT3G61520, AT3G61763, AT3G61920, AT3G61950, AT3G61960, AT3G62000, AT3G62040, AT3G62060, AT3G62070, AT3G62080, AT3G62160, AT3G62245, AT3G62280,
AT3G62285, AT3G62422, AT3G62450, AT3G62499, AT3G62540, AT3G62550, AT3G62570, AT3G62930, AT3G63003, AT3G63006, AT3G63040, AT3G63090, AT3G63095, AT3G63220, AT3G66652, AT4G00160, AT4G00234, AT4G00238, AT4G00305, AT4G00467, AT4G00600, AT4G00695, AT4G00880, AT4G00980, AT4G00985,
AT4G01000, AT4G01040, AT4G01090, AT4G01130, AT4G01140, AT4G01170, AT4G01180, AT4G01330, AT4G01335, AT4G01460, AT4G01516, AT4G01533, AT4G01595, AT4G01600, AT4G01670, AT4G01671, AT4G01870, AT4G01930, AT4G01935, AT4G02055, AT4G02180, AT4G02210, AT4G02220, AT4G02300, AT4G02400,
AT4G02410, AT4G02480, AT4G02541, AT4G02550, AT4G02610, AT4G02620, AT4G02630, AT4G02733, AT4G02900, AT4G02910, AT4G02930, AT4G03000, AT4G03038, AT4G03040, AT4G03113, AT4G03135, AT4G03150, AT4G03165, AT4G03170, AT4G03175, AT4G03230, AT4G03250, AT4G03360, AT4G03370, AT4G03410,
AT4G03580, AT4G03590, AT4G03728, AT4G03811, AT4G03950, AT4G03965, AT4G04190, AT4G04315, AT4G04340, AT4G04404, AT4G04480, AT4G04601, AT4G04614, AT4G04790, AT4G04957, AT4G04972, AT4G04985, AT4G05091, AT4G05250, AT4G05265, AT4G05350, AT4G05380, AT4G05630, AT4G05631, AT4G06599,
AT4G06639, AT4G08025, AT4G08151, AT4G08160, AT4G08270, AT4G08360, AT4G08395, AT4G08460, AT4G08593, AT4G08630, AT4G08640, AT4G08670, AT4G08691, AT4G08790, AT4G09012, AT4G09070, AT4G09120, AT4G09560, AT4G09587, AT4G09647, AT4G09649, AT4G09840, AT4G09850, AT4G10030, AT4G10080,
AT4G10150, AT4G10160, AT4G10170, AT4G10190, AT4G10470, AT4G10480, AT4G10500, AT4G10596, AT4G10603, AT4G10660, AT4G10695, AT4G10790, AT4G10815, AT4G10820, AT4G10890, AT4G10910, AT4G10950, AT4G11030, AT4G11100, AT4G11120, AT4G11190, AT4G11355, AT4G11430, AT4G11610, AT4G11630,
AT4G11655, AT4G11750, AT4G11770, AT4G11810, AT4G11845, AT4G11910, AT4G11940, AT4G11970, AT4G11985, AT4G11990, AT4G12060, AT4G12090, AT4G12100, AT4G12140, AT4G12530, AT4G12540, AT4G12590, AT4G12617, AT4G12740, AT4G12760, AT4G12810, AT4G12820, AT4G12825, AT4G12930, AT4G12940,
AT4G12950, AT4G12980, AT4G12990, AT4G13100, AT4G13220, AT4G13230, AT4G13263, AT4G13265, AT4G13270, AT4G13370, AT4G13495, AT4G13540, AT4G13575, AT4G13600, AT4G13790, AT4G13840, AT4G13918, AT4G13960, AT4G13970, AT4G14103, AT4G14165, AT4G14170, AT4G14200, AT4G14260, AT4G14270,
AT4G14272, AT4G14403, AT4G14490, AT4G14500, AT4G14520, AT4G14530, AT4G14600, AT4G14720, AT4G14730, AT4G14780, AT4G14810, AT4G14815, AT4G14840, AT4G14905, AT4G15020, AT4G15050, AT4G15240, AT4G15390, AT4G15430, AT4G15610, AT4G15630, AT4G15660, AT4G15730, AT4G15820, AT4G15830

Family: MYBrelated
Product: Homeodomain-like transcriptional regulator
GEO sample: GSM1925522
